Organism: Mus musculus (genes given as human orthologs)
Source: Harmonizome dataset MPO Gene-Phenotype Associations
Set type: phenotype
Association: gene-phenotype associations from phenotyping studies of knockout mice
Measurement: association by various assays depending on phenotype

Genes (11):
GLI3, RPL24, SIX6, MITF, SMOC1, SLX4, TFAM, VSX2, ATOH7, TP53, BMP4

Gene list: absent optic nerve
absence of the second cranial nerve which is responsible for conveying visual information from the retina to the brain (Mammalian Phenotype Ontology, MP_0001333)
Link: http://www.informatics.jax.org/searches/Phat.cgi?id=MP:0001333
